# peptidase activator activity involved in apoptotic process

Organism: Homo sapiens
Source: Harmonizome dataset GO Molecular Function Annotations
Set type: molecular function
Association: gene-molecular function associations from curated gene annotations
Measurement: association by literature curation

Increases the activity of a peptidase that is involved in the apoptotic process. (Gene Ontology, GO_0016505)

Genes (21):
APAF1 BAD BCL2L13 BEX3 CARD8 CASP1 CASP8AP2 CDKN1B CTSC CTSH EBAG9 MAL MAP3K5 MAPK9 NKX3-1 NLRP1 NLRP12 NOD1 PYCARD RACK1 RPS27L

Link: http://amigo.geneontology.org/amigo/term/GO:0016505
